GO term: cellular response to oleic acid
Species: Rattus norvegicus
Database: Gene Ontology annotations
Description: Any process that results in a change in state or activity of a cell (in terms of movement, secretion, enzyme production, gene expression, etc.) as a result of an oleic acid stimulus.
Identifier: GO:0071400
Synonyms: cellular response to oleate
Parent terms: is a response to oleic acid; is a cellular response to fatty acid
Aspect: biological process
Evidence codes: IEA electronic annotation; IEP expression pattern; ISO sequence orthology

Genes annotated directly (3):
- Ass1 (argininosuccinate synthase 1): involved in, IEP PMID:8985169
- Cps1 (carbamoyl-phosphate synthase 1): involved in, IEP PMID:8985169
- Dgat2 (diacylglycerol O-acyltransferase 2): involved in, IEA; ISO
